# ZNF441 (zinc finger protein 441)

Organism: Homo sapiens
Source: ChEA3 tissue library, lung
Content: genes co-expressed with the factor in samples of this tissue

Co-expressed genes (300):
ZNF708, DDHD1, SHPRH, SLFN12L, THUMPD1, REV3L, FER, KIAA0825, RP11-9J18.1, PUS7L, ZNF493, USP33, PPIP5K2, PGBD2, TEX35, ARHGAP15, PPP2R2B, ZNF124, PARP15, TRIM22, ACSM2A, TECRL, ZNF37BP, ZNF429, CYP46A1,
KLRD1, FBXO15, TIGD1, ZNF480, PDE4DIP, TBCK, SPATA6L, ESCO1, CCDC144BP, SP100, MBD5, CLN5, NXNL2, FGGY, ANKRD12, RP11-484L7.2, DYNAP, S100PBP, AP002962.1, SPTLC3, ATF7IP, ZSCAN30, CYB5R4, SCAPER, CCDC169,
TBC1D32, ODF2L, RP11-749H20.3, ZNF471, INTU, ADAM32, XAF1, FRYL, HELB, ANKRD20A3P, B4GALNT2, ZNF224, ZNF529, ZNF562, SLC22A25, FNTA, ZNF555, ZBTB37, ERVW-1, LNPEP, MTRFR, THAP6, USP15, DELEC1, RP11-402K9.1,
CFAP69, ASPA, NOPCHAP1, AC024560.3, AGO3, TTC34, APOL4, NFX1, ALG11, ZC3H11D, VPS13B, IKZF3, ZNF506, RP11-646I6.3, FAM228B, LYST, ZNF585A, CA5B, ZNF678, EPPIN, ZNF675, CCDC66, CHP2, EFCAB3, SZT2,
TEX9, ZNF519, N4BP2L2, XRN1, ABCC9, OPHN1, HTRA4, OR11A1, MCM9, MYLK3, RP11-74M13.4, TPK1, C4BPB, SULT1C5P, RP11-536C10.3, RP11-47I22.4, RGSL1, GPR155, HLA-L, IGFL4, CAPS2, CCDC122, CRYBB2P1, CCDC125, TMC2,
MORC3, ZNF280D, KIAA1328, GADL1, LINC02898, KPNA5, ANGEL2, UBR1, ADH4, ANKRD20A8P, ASB3, ZNF292, ZNF549, AC073333.1, STK33, SCART1, ZNF773, SFT2D2, MIPOL1, PIK3C3, CNTRL, EFCAB6, HTN3, ANKRD44, HTN1,
FSIP2, CECR7, ZNF559, HLA-DQA1, SERPINA10, KCNB1, REDIC1, TRIM4, AL023806.1, PATE4, FRK, TPH2, UNC80, RABGAP1L, CTD-2554C21.2, MAB21L3, TCAF2, ZC3H6, GLIPR1L2, EYS, RPAP2, APOL6, FAM241A, ANKRD36BP2, ATP9B,
ADAMTSL3, ATP10B, FGF13, BAZ2B, ZNF451, RDH16, ZNF670-ZNF695, CLEC2D, LRIG2, SYCP1, POTEC, TMEM212, SRD5A1, STK3, CCDC144A, LDHAL6CP, ZDHHC15, FCRL5, DNAH8, ACOT11, PDE3B, AAK1, TET2, PPP1R12A, LCLAT1,
REL, RAPGEF6, ZNF736, PCDHA4, AC008072.1, ZNF426, RP11-526A4.1, PGM5P2, SULT1B1, CCDC30, KLF8, CYB5R5, SLC14A2, RP1-76C18.1, PEAK1, CPN2, RP11-203I2.2, ABCA9, TPTEP1, CD84, GSG1, HEMK2, TTC39B, SCD5, CENPC,
RP11-153M7.3, TRDMT1, RP11-453N18.1, ZNF621, CACNB4, INO80C, POLK, CCDC171, ZNF667, RP5-1063M23.3, ACADSB, SP4, ZNF445, SCAF11, RGPD5, ZNF91, RPS6KA5, ORC4, ALPK1, SHC4, OR4A14P, TMEM182, FAM47E, ZNF780A, COL28A1,
LRRTM4, ZNF571, CHD9, NAPG, UTS2B, ZKSCAN3, SRGAP3, PDE12, SCRN3, ZNF264, NEGR1, GYG2P1, DNTTIP2, ZNF788P, CYSLTR1, SETX, B3GAT1, KATNAL2, XKR9, DMD, DCHS2, MTO1, TBC1D8B, GVINP1, WDPCP,
L2HGDH, TESPA1, NEDD4, ZNF37A, CCDC90B, ERVFRD-1, ALG10B, MTAP, DNAJB14, BLOC1S6, WTIP, POU5F2, FAM120C, ASTN2, ZNF626, SLC60A2, SCN10A, FABP2, CYP3A5, SPP2, UBR2, MYORG, ZNF141, C8orf34, MCF2L2
